GO term: mitochondrial DNA-directed RNA polymerase complex
Species: Arabidopsis thaliana
Database: Gene Ontology annotations
Description: A DNA-directed RNA polymerase complex located in the mitochondrion. Mitochondrial RNA polymerase is composed of two subunits, a catalytic core, which resembles the enzymes from bacteriophage T7 and T3, and a specificity factor required for promoter recognition, which is similar to members of the eubacterial sigma factor family. In S. cerevisiae, these are encoded by the nuclear genes RPO41 and MTF1 and the specificity factor, required for promoter recognition and initiation, is not present in the elongating form.
Identifier: GO:0034245
Synonyms: mitochondrial RNA polymerase holoenzyme complex
Parent terms: is a DNA-directed RNA polymerase complex; is a mitochondrial protein-containing complex
Aspect: cellular component
Evidence codes: IBA biological aspect of ancestor

Genes annotated directly (3):
- AT5G15700 (DNA/RNA polymerases superfamily protein): part of, IBA
- SCA3 (DNA/RNA polymerases superfamily protein): part of, IBA
- MGP3 (male gametophyte defective 3): part of, IBA
